Organism: Schizosaccharomyces pombe
Source: PomBase single-locus phenotype annotations

Genes whose perturbation gives this phenotype (54):
- acp2 (F-actin-capping protein beta subunit acp2): acp2delta (deletion, microscopy) PMID:15743909
- act1 (actin): cps8-188 (amino_acid_mutation, Not assayed or wild type, microscopy) PMID:10547441
- ain1 (alpha-actinin): ain1delta (deletion, microscopy) PMID:11294907
- alp11 (tubulin-specific chaperone cofactor B): alp11-924 (partial_amino_acid_deletion, Not assayed or wild type, microscopy) PMID:10473641
- amo1 (nuclear rim protein Amo1): amo1delta (deletion, microscopy) PMID:15797925
- ase1 (antiparallel microtubule cross-linking factor Ase1): ase1delta (deletion, microscopy) PMID:15689489
- atb2 (tubulin alpha 2): alp2-996 (nucleotide_mutation, Not assayed or wild type, microscopy) PMID:9658169
- avt3 (vacuolar amino acid transmembrane transporter Avt3): avt3delta (deletion, microscopy) PMID:29975157
- cdc3 (profilin): cdc3-124 (amino_acid_mutation, microscopy) PMID:8207058
- ctu1 (cytosolic thiouridylase subunit Ctu1): ctu1-ts21 (unknown, Not assayed or wild type, microscopy) PMID:18391219; ctu1delta (deletion, microscopy) PMID:18391219
- duc1 (protein duc1): duc1+ (wild_type, Overexpression, microscopy) PMID:39239853; duc1delta (deletion, microscopy) PMID:39239853
- efr3 (protein efr3): efr3delta (deletion, microscopy) PMID:25552606; efr3delta (deletion, microscopy) PMID:29975157; efr3delta (deletion, microscopy) PMID:28784611
- elp4 (elongator complex subunit Elp4): elp4delta (deletion, microscopy) PMID:23697806
- fab1 (1-phosphatidylinositol-3-phosphate 5-kinase Fab1): fab1delta (deletion, microscopy) PMID:29975157
- fkh2 (DNA-binding forkhead transcription factor Fkh2): fkh2delta (deletion, microscopy) PMID:15509866
- fta4 (protein Fta4): fta4delta (deletion, microscopy) PMID:23697806
- gef2 (RhoGEF Gef2): gef2delta (deletion, microscopy) PMID:23349808
- gtb1 (gamma-tubulin): gtb1-Q10A (amino_acid_mutation, Not assayed or wild type, cell growth assay) PMID:18418055; gtb1-K5A (amino_acid_mutation, Not assayed or wild type, cell growth assay) PMID:18418055
- hos2 (class 1 histone deacetylase Hos2): hos2+ (wild_type, Overexpression, microscopy) PMID:22559741
- imp2 (F-BAR domain protein Imp2): imp2::ura4 (disruption, Not assayed or wild type, cell growth assay) PMID:9786952; imp2-17A (amino_acid_mutation, Not assayed or wild type, microscopy) PMID:34402513
- its3 (1-phosphatidylinositol-4-phosphate 5-kinase): its3-1 (amino_acid_mutation, Not assayed or wild type, microscopy) PMID:29975157
- kgd1 (alpha-ketoglutarate dehydrogenase): kgd1delta (deletion, microscopy) PMID:15797925
- kin1 (MARK/PAR-1 kinase Kin1): kin1+ (wild_type, Knockdown, microscopy) PMID:19597328; kin1-as1 (amino_acid_mutation, Knockdown, microscopy) PMID:20624220
- mal3 (microtubule-binding protein Mal3): mal3delta (deletion, microscopy) PMID:9348288
- mid1 (anillin-related medial ring protein Mid1): mid1-42 (unknown, Not assayed or wild type, microscopy) PMID:9649519; mid1-helix*-NLS* (amino_acid_mutation, Overexpression, microscopy) PMID:15572668; mid1-delta1-507 (partial_amino_acid_deletion, Overexpression, microscopy) PMID:15572668; 35 more
- mto1 (gamma tubulin complex linker Mto1): mto1delta (deletion, microscopy) PMID:15772152; mto1delta (deletion, microscopy) PMID:15004232
- nda3 (beta-1 tubulin): alp12-1828 (nucleotide_mutation, Not assayed or wild type, microscopy) PMID:9658169
- nod1 (protein Nod1): nod1delta (deletion, microscopy) PMID:23349808
- opy1 (protein opy1): opy1+ (wild_type, Overexpression, microscopy) PMID:33172987; opy1delta (deletion, microscopy) PMID:29975157
- par1 (serine/threonine protein phosphatase PP2A regulatory subunit B-56 Par1): par1delta (deletion, microscopy) PMID:11707284
- pik3 (phosphatidylinositol 3-kinase Pik3): pik3delta (deletion, microscopy) PMID:29975157
- pkd2 (plasma membrane TRP-like calcium ion channel Pkd2): pkd2+ (wild_type, Knockdown, microscopy) PMID:31116668
- plo1 (Polo kinase Plo1): plo1-24c (unknown, Not assayed or wild type, microscopy) PMID:24920823
- pmp1 (dual-specificity MAP kinase phosphatase Pmp1): pmp1delta (deletion, microscopy) PMID:9427748
- pom1 (DYRK family cell polarity protein kinase Pom1): pom1-as1 (amino_acid_mutation, Null, microscopy) PMID:24316795; pom1-1 (unknown, Not assayed or wild type, microscopy) PMID:9573052; pom1delta (deletion, microscopy) PMID:22427686; 1 more
- ppa2 (serine/threonine protein phosphatase PP2A catalytic subunit Ppa2): ppa2delta (deletion, microscopy) PMID:22267499; ppa2-D70N (amino_acid_mutation, Not assayed or wild type, cell growth assay) PMID:22267499
- ppb1 (calcium-dependent serine/threonine protein phosphatase calcineurin catalytic subunit Ppb1): ppb1delta (deletion, microscopy) PMID:30332655
- ptc1 (serine/threonine protein phosphatase PP2C catalytic subunit Ptc1): ptc1delta (deletion, microscopy) PMID:25552606
- pxa1 (PXA domain protein Pxa1): pxa1delta (deletion, microscopy) PMID:29975157
- pxl1 (paxillin-like protein Pxl1): pxl1delta (deletion, microscopy) PMID:18256290; pxl1delta (deletion, microscopy) PMID:30332655
- rng2 (IQ motif containing GTPase activating protein): rng2-M1 (amino_acid_mutation, microscopy) PMID:21376595; rng2-D5 (amino_acid_mutation, microscopy) PMID:21376595
- rng8 (protein Rng8): rng8delta (deletion, microscopy) PMID:24798735
- rng9 (protein Rng9): rng9delta (deletion, microscopy) PMID:24798735
- rsp1 (random septum position protein, DNAJ domain protein Rsp1): rsp1-1 (amino_acid_mutation, Not assayed or wild type, microscopy) PMID:15068790
- sds23 (protein sds23): sds23delta (deletion, microscopy) PMID:31553675
- sin1 (MAP kinase-interacting protein Sin1): sin1delta (deletion, microscopy) PMID:23697806
- SPOM_SPAC607.02C (uncharacterized protein): SPAC607.02cdelta (deletion, microscopy) PMID:25552606
- sst4 (ESCRT 0 complex subunit sst4): sst4delta (deletion, microscopy) PMID:25356547
- tea3 (cell end marker Tea3): tea3delta (deletion, microscopy) PMID:12007420
- tea4 (tip elongation aberrant protein Tea4): tea4delta (deletion, microscopy) PMID:15809031
- tor1 (TORC2 serine/threonine protein kinase Tor1): tor1-L2045D (amino_acid_mutation, Not assayed or wild type, microscopy) PMID:22645648
- vps25 (ESCRT-II subunit protein VPS25): vps25delta (deletion, microscopy) PMID:25356547
- vps32 (ESCRT-III subunit protein Vps32): vps32delta (deletion, microscopy) PMID:25356547
- ypa2 (serine/threonine-protein phosphatase 2A activator 2): ypa2delta (deletion, microscopy) PMID:22267499; ypa2-E142K (amino_acid_mutation, Not assayed or wild type, microscopy) PMID:22267499

Further genes annotated to more specific terms (14):
cdc12, cdc16, csc1, cwf15, erg25, klp5, myo1, ppc89, rtn1, sbg1, tbf1, tts1, ubc11, yop1

Phenotype: mislocalized septum during vegetative growth
A physical cellular phenotype observed in the vegetative growth phase of the life cycle in which a cell has a septum in an abnormal location. The normal location is at the midpoint of the long axis of the cell. The site of septum assembly is normally determined by the location of the actomyosin contractile ring.
Identifier: FYPO:0000339
Synonyms: abnormal septum location during vegetative growth; abnormal septum position during vegetative growth; abnormal septum postitioning; asymmetric septum during vegetative growth; asymmetrically located septum during vegetative growth; mislocalised septum during vegetative growth
Parent terms: is a abnormal septum during vegetative growth; is a mislocalized septum
Child terms with annotated genes: mislocalized septum, near new end (1); mislocalized, misoriented septum (10); incomplete septum formed from asymmetrically located sites (2); mononucleate vegetative cell with mislocalized septum and anucleate compartment (6)
